# PD085911

Organism: Homo sapiens
Source: Probes & Drugs

Targets (12):
- GSK3A (glycogen synthase kinase 3 alpha): biochemical pActivity 5.6
- CDC42BPA (CDC42 binding protein kinase alpha): biochemical pActivity 5.1
- FGFR3 (fibroblast growth factor receptor 3): biochemical pActivity 5.9
- AKT1 (AKT serine/threonine kinase 1): biochemical pActivity 5.2
- PIM1 (Pim-1 proto-oncogene, serine/threonine kinase): biochemical pActivity 5.5
- DYRK1A (dual specificity tyrosine phosphorylation regulated kinase 1A): biochemical pActivity 6.7
- LIMK1 (LIM domain kinase 1): biochemical pActivity 5.7
- ROCK2 (Rho associated coiled-coil containing protein kinase 2): biochemical pActivity 7.6
- ROCK1 (Rho associated coiled-coil containing protein kinase 1): biochemical pActivity 7.0
- PRKACA (protein kinase cAMP-activated catalytic subunit alpha): biochemical pActivity 6.7
- PRKCD (protein kinase C delta): biochemical pActivity 5.7
- RPS6KA3 (ribosomal protein S6 kinase A3): biochemical pActivity 5.2
